Organism: Danio rerio
Source: Alliance of Genome Resources disease annotations
Evidence codes: IEA electronic annotation

Associated genes (1):
- cfap45 (cilia and flagella associated protein 45): implicated via orthology, IEA based on CFAP45 (Hsa)

Disease: visceral heterotaxy 11
A visceral heterotaxy that is characterized by a failure to generate normal left-right visceral asymmetry during embryogenesis, which can result in heterotaxy syndrome or situs inversus totalis and that has material basis in homozygous or compound heterozygous mutation in the CFAP45 gene on chromosome 1q23.
Identifier: DOID:0051025
Synonyms: autosomal visceral heterotaxy 11 with male infertility; HTX11; Visceral Heterotaxy 11, Autosomal
Parent terms: is a autosomal recessive disease; is a male infertility; is a Visceroatrial Heterotaxy, Autosomal Recessive
